Organism: Homo sapiens
Source: ChEA3 tissue library, lymphatic
Content: genes co-expressed with the factor in samples of this tissue

Co-expressed genes (300):
HLA-L, GANC, DET1, ZNF785, FBXO24, ZNF605, RP11-58E21.1, ZNF383, TIMM23B, ZNF813, ZNF345, LINC01347, TMEM191C, LASP1NB, DMAC2L, CCDC200, GUSBP2, SMIM8, C2orf92, WHAMMP3, GTF2IP12, ZNF761, PKD2L2, GTF2IP7, RP11-504P24.3,
TPTE2P2, KCNJ13, SLC25A51, RP11-1023L17.1, SUGT1P2, RP11-252A24.2, ALG14, ZNF891, ERCC4, ZNF701, CH17-472G23.2, KIF27, POLR1HASP, STXBP4, TRIM17, RP11-177B4.1, PARGP1, RP11-458D21.5, ZC3H6, PDPK2P, CSNK1G1, LRRC37BP1, HERC2P4, ZNF525, RBM4B,
SUGT1, FDPSP7, AC093642.5, ZC3H10, LINC00680, HMBOX1, LCORL, RBBP4P2, CCDC180, ZNF154, CROCCP3, CCDC32, ZNF286B, CREB1, PIGBOS1, RRN3P3, PDXDC2P, PUS7L, EFCAB11, FER1L5, SUGT1P3, ACYP2, GNRHR, BMS1P4, MLYCD,
ROCK1, RP11-646I6.3, NKAPP1, ANKRD20A5P, VMA12, FRG1HP, LINC00674, ZNF550, CCDC150P1, TMF1, SDHAP1, SLC71A3P, RPL23AP87, CASP8AP2, RRN3P2, ZFP90, PARG, PIGL, ZNF718, RP11-10O17.1, UBE2Q2P1, ZNF518A, WASHC2EP, RP11-33B1.1, RP11-574E24.3,
SPDYE1, RPL23AP34, DCP1A, CTD-2666L21.1, AF011889.5, ZNF596, GPR79P, RP1-283E3.4, TMEM260, ST3GAL1P1, FBXW8, GUSBP1, RP11-505K9.4, AC008132.13, RP11-27I1.4, RP11-480I12.9, RP11-484L7.1, RP11-894J14.5, ARHGEF38, OBI1, TPTEP1, STRIP1, PFN1P8, JRK, USP3,
EIF4ENIF1, RP11-43F13.1, BMS1P2, AC004381.8, RP11-23J9.7, THUMPD3, AC009120.3, RP11-453E17.3, OR5BK1P, AC016582.2, TAF1, ZNF778, RP11-15H20.8, PDZK1P1, PFN1P3, MRPL35P3, CC2D2B, RP11-100G15.12, ANKRD18CP, RP1-37E16.12, RP11-353N4.5, BRI3BP, RP11-50E11.2, TRGV1, RP11-495P10.10,
GHRL, DCAF8L2, RPL23AP53, ZNF529, AC005154.7, ALG1L2, RP11-611O2.3, CD99P1, C16orf82, SLC68A1, RP11-84A14.6, BANP, IPO5P1, SMURF2P1, NBPF1, BMS1, OR2C3, AC010980.2, XX-FW81066F1.2, RP11-382B18.5, RP11-402G3.3, CCDC196, RP11-407P15.1, RNY4P13, INSL6,
BMS1P7, RP3-461F17.3, CCDC197, RP11-295P9.13, RP11-6B6.3, TSTD3P, RP11-686G8.1, NOL12, RFX4, PPP1R2, WDR89, SERGEF, RP11-345P4.6, PFN1P4, RP11-104G3.2, R3HDM2, ARMH4, PDPK1, RP11-128B16.5, CHRNB2, TAC4, RP11-262H14.11, HSFY2, CHST12, CST13P,
DLEU1, MATN1, PPP1R2P1, ULK4P2, MRPS31P5, BRD3OS, PCDHGA1, RP13-33H18.1, TUBA3C, ULK4, AC000095.12, ADRB3, CXorf51B, INCA1, DUSP19, TPTE, STPG4, RP11-343C2.7, MISFA, C6orf47, ADAM20P1, RP11-574K11.31, RPS21P4, VPS11, RP11-402G3.5,
MRPS31P4, RBM12B, AC096579.13, RP5-937E21.8, ALX3, PFN1P6, SCAMP1, RP11-111F5.5, TUBA3E, RP11-23J9.6, EMG1, AC010547.9, RP11-55J15.2, ESRRAP2, LRRC7, RP11-146B14.1, TAOK1, DEFB109B, PSPC1P1, HCG22, RP11-381O7.3, CCDC192, AC005779.2, THTPA, DEFB109D,
XX-CR54.1, PPP1R2B, CSPG4P11, BEND3P1, CATSPERZ, AC007272.3, ZDHHC4, AC007875.2, RP11-343C2.9, H2BC1, INHCAP, RP11-690I21.3, RP11-274B21.13, ZNF417, HCG27, GOLGA8M, RP4-614O4.11, CTD-2547E10.6, CH17-270A2.2, AC130709.1, ABO, ERVMER34-1, C3orf38, SEC22B, RP11-113D6.10,
CSPG4P10, NBPF12, TRPC5OS, TSSK1B, GAPDHS, GS1-259H13.13, XXBAC-BPG32J3.20, GLUD1P2, NBPF5P, RP3-465N24.5, LRRC37A, RAB28P5, PKD1L3, ADAM7, SRP54-AS1, KDM4A, SUGT1P1, SEPTIN14P19, PAIP2, BPIFB9P, CTD-2311M21.2, ZBTB45P1, RP11-756A22.7, C10orf143, CH17-478G19.2

Transcription factor: ZNF765 (zinc finger protein 765)
